microRNA set: RP11-342M1.4
Species: Homo sapiens
Database: miEAA, NPInter mature

microRNAs (1):
- hsa-miR-106a-3p
